Factor: ARID1A (AT-rich interaction domain 1A) (part 4 of 4)
Species: Homo sapiens
Database: GTRD 20.06
Method: at least one ChIP-seq meta-cluster of the factor in the promoter, -1000 to +100 bp from the transcription start site

Bound genes, continued:
PWP1, PWP2, PXDC1, PXDN, PXDNL, PXT1, PXYLP1, PYCR1, PYCR2, PYCR3, PYGL, PYGO1, PYGO2, PYM1, PYROXD1, PYROXD2, PYURF, QARS1, QDPR, QKI, QPCTL, QRICH1, QSOX1, QTMAN, QTRT1,
QTRT2, R3HDM1, R3HDM2, R3HDM2-DT, RAB10, RAB11A, RAB11B, RAB11B-AS1, RAB11FIP1, RAB11FIP2, RAB11FIP3, RAB11FIP5, RAB13, RAB14, RAB17, RAB17-DT, RAB18, RAB1A, RAB1B, RAB20, RAB21, RAB23, RAB25, RAB26, RAB27A,
RAB27B, RAB28, RAB2A, RAB2B, RAB30, RAB31, RAB32, RAB33B, RAB33B-AS1, RAB34, RAB35, RAB35-AS1, RAB39A, RAB3D, RAB3GAP2, RAB3IP, RAB3IP-DT, RAB40B, RAB40C, RAB4A, RAB4A-AS1, RAB4B, RAB5A, RAB5B, RAB5C,
RAB5IF, RAB6A, RAB6C-AS1, RAB7A, RABEP1, RABEP2, RABEPK, RABGAP1L, RABGAP1L-DT, RABGEF1, RABGGTA, RABGGTB, RABL2B, RABL3, RABL6, RAC1, RAD17, RAD18, RAD21, RAD23A, RAD23B, RAD50, RAD51, RAD51AP1, RAD51B,
RAD52, RAD54B, RAD54L, RAD9A, RAD9B, RADIL, RAE1, RAET1E-AS1, RAET1L, RAF1, RAG2, RAI1, RAI14, RALA, RALB, RALBP1, RALGAPA2, RALGAPB, RALGDS, RALGPS1, RALYL, RAMAC, RAN, RANBP1, RANBP10,
RANBP17, RANBP2, RANBP3, RANBP3-DT, RANBP9, RANGAP1, RAP1A, RAP1B, RAP1GAP2-AS1, RAP1GDS1, RAP2A, RAP2B, RAPGEF2, RAPGEF3, RAPGEF4, RAPGEF5, RAPGEF6, RAPGEFL1, RAPH1, RARA, RARG, RARS1, RASA1, RASA2, RASA2-IT1,
RASA3, RASAL1, RASAL2, RASD1, RASGEF1B, RASGEF1C, RASGRP2, RASSF1-AS1, RASSF4, RASSF7, RAVER1, RB1, RB1-DT, RBAK, RBAK-RBAKDN, RBBP4, RBBP5, RBBP6, RBBP8, RBBP8NL, RBBP9, RBCK1, RBFOX2, RBKS, RBL1,
RBL2, RBM11P1, RBM12, RBM14, RBM14-RBM4, RBM15, RBM15-AS1, RBM15B, RBM17, RBM18, RBM19, RBM22, RBM23, RBM25, RBM26, RBM26-AS1, RBM28, RBM3, RBM33, RBM33-DT, RBM39, RBM42, RBM45, RBM47, RBM4B,
RBM5-AS1, RBM6, RBM7, RBMS1, RBMX2P1, RBMXL1, RBP4, RBPJ, RBPMS, RBPMS-AS1, RBX1, RC3H1, RC3H1-DT, RCAN1, RCBTB2, RCCD1, RCE1, RCHY1, RCL1, RCN1, RCOR1, RCOR2, RCOR3, RDH10, RDH10-AS1,
RDH13, RDH5, RDUR, RDX, RECQL, RECQL4, RECQL5, REEP5, REL, REL-DT, RELA, REP15, REPIN1, RERE, RESF1, REST, RETREG1, RETREG2, RETREG3, RETSAT, REV1, REV3L, REX1BD, REXO1, REXO4,
REXO5, RF02164, RFC2, RFC4, RFESD, RFFL, RFK, RFT1, RFTN1, RFWD3, RFX1, RFX2, RFX3, RFX4, RFX7, RFX8, RFXANK, RGL1, RGL2, RGMA, RGMB, RGMB-AS1, RGS14, RGS20, RGS3,
RGS5, RGS6, RGS9, RHBDD1, RHBDD3, RHBDF1, RHBG, RHCE, RHEB, RHNO1, RHOA, RHOBTB1, RHOBTB2, RHOBTB2-AS1, RHOBTB3, RHOC, RHOF, RHOH, RHOQ, RHOT1, RHPN1, RHPN1-AS1, RHPN2, RIC1, RIC8A,
RIC8B, RICTOR, RIF1, RIGI, RILP, RILPL1, RIMS1, RIMS2, RIN1, RIN2, RIN3, RIOK1, RIOK2, RIOK3, RIOX2, RIPK1, RIPK4, RIPOR1, RIPOR2, RIPOR3-AS1, RITA1, RLIG1, RLIM, RLN3, RMC1,
RMDN1, RMI1, RMI2, RMND1, RMND5A, RMND5B, RMST, RN7SK, RN7SKP11, RN7SKP122, RN7SKP175, RN7SKP192, RN7SKP193, RN7SKP241, RN7SKP244, RN7SKP260, RN7SKP276, RN7SKP68, RN7SL1, RN7SL116P, RN7SL178P, RN7SL2, RN7SL211P, RN7SL299P, RN7SL30P,
RN7SL342P, RN7SL346P, RN7SL418P, RN7SL446P, RN7SL494P, RN7SL496P, RN7SL513P, RN7SL519P, RN7SL521P, RN7SL525P, RN7SL566P, RN7SL57P, RN7SL738P, RN7SL78P, RN7SL832P, RN7SL846P, RNA5SP146, RNA5SP152, RNA5SP160, RNA5SP174, RNA5SP204, RNA5SP22, RNA5SP223, RNA5SP240, RNA5SP283,
RNA5SP295, RNA5SP334, RNA5SP412, RNA5SP413, RNA5SP429, RNA5SP442, RNA5SP448, RNA5SP474, RNA5SP486, RNA5SP512, RNA5SP531, RNA5SP74, RNA5SP85, RNA5SP89, RNASE11, RNASE4, RNASEH1, RNASEH1-DT, RNASEH2B, RNASEH2C, RNASEK, RNASEK-C17orf49, RND2, RND3, RNF10,
RNF103, RNF103-CHMP3, RNF111, RNF115, RNF123, RNF126, RNF128, RNF13, RNF138, RNF138P2, RNF14, RNF141, RNF144A, RNF144B, RNF145, RNF149, RNF166, RNF167, RNF168, RNF169, RNF170, RNF182, RNF187, RNF19A, RNF19B,
RNF207, RNF212, RNF213-AS1, RNF216, RNF217, RNF222, RNF224, RNF225, RNF24, RNF31, RNF32, RNF32-DT, RNF34, RNF38, RNF39, RNF41, RNF43, RNF44, RNF5, RNF6, RNF7, RNF8, RNFT1, RNFT1-DT, RNGTT,
RNH1, RNLS, RNMT, RNPEP, RNPEPL1, RNPS1, RNU1-1, RNU1-114P, RNU1-142P, RNU1-2, RNU11, RNU11-5P, RNU12, RNU2-19P, RNU2-2, RNU2-25P, RNU2-63P, RNU2-8P, RNU4-2, RNU4-41P, RNU4-47P, RNU4-75P, RNU4-86P, RNU4ATAC, RNU4ATAC16P,
RNU5A-8P, RNU5B-1, RNU5E-1, RNU6-1, RNU6-1008P, RNU6-1013P, RNU6-1016P, RNU6-1023P, RNU6-1039P, RNU6-1067P, RNU6-107P, RNU6-1106P, RNU6-1158P, RNU6-1167P, RNU6-1191P, RNU6-1195P, RNU6-1214P, RNU6-1220P, RNU6-1238P, RNU6-1291P, RNU6-178P, RNU6-197P, RNU6-2, RNU6-228P, RNU6-240P,
RNU6-243P, RNU6-246P, RNU6-263P, RNU6-293P, RNU6-308P, RNU6-316P, RNU6-32P, RNU6-369P, RNU6-394P, RNU6-406P, RNU6-40P, RNU6-411P, RNU6-430P, RNU6-450P, RNU6-466P, RNU6-497P, RNU6-523P, RNU6-563P, RNU6-564P, RNU6-616P, RNU6-621P, RNU6-681P, RNU6-731P, RNU6-774P, RNU6-8,
RNU6-800P, RNU6-806P, RNU6-813P, RNU6-833P, RNU6-863P, RNU6-864P, RNU6-874P, RNU6-875P, RNU6-884P, RNU6-899P, RNU6-89P, RNU6-925P, RNU6-92P, RNU6-937P, RNU6-951P, RNU6-952P, RNU6-993P, RNU6-999P, RNU6ATAC, RNU6ATAC11P, RNU6ATAC15P, RNU7-124P, RNU7-134P, RNU7-195P, RNU7-20P,
RNU7-26P, RNU7-27P, RNU7-35P, RNU7-43P, RNU7-57P, RNU7-59P, RNU7-65P, RNU7-70P, RNU7-71P, RNVU1-14, RNVU1-15, RNVU1-19, RNVU1-2, RNVU1-21, RNVU1-27, RNVU1-28, RNVU1-6, RNY1, RNY3P2, RNY3P7, RO60, ROBO1, ROCK2, ROGDI, ROM1,
ROPN1L, ROR1-AS1, ROR2, RORA-AS1, RP1, RPAP2, RPAP3, RPF2, RPGR, RPGRIP1, RPH3AL, RPIA, RPL10, RPL11, RPL12P25, RPL13, RPL13A, RPL13AP17, RPL13P5, RPL14, RPL15, RPL15P20, RPL17, RPL17-C18orf32, RPL17P6,
RPL18, RPL18A, RPL18AP4, RPL18AP9, RPL19, RPL19P14, RPL19P4, RPL21, RPL21P116, RPL21P18, RPL21P42, RPL21P93, RPL22, RPL23, RPL23A, RPL23AP5, RPL23AP77, RPL23AP79, RPL23AP82, RPL24, RPL24P8, RPL26, RPL26P8, RPL27A, RPL29,
RPL3, RPL31, RPL31P24, RPL31P25, RPL32, RPL32P3, RPL32P30, RPL34P18, RPL35A, RPL36, RPL36AP21, RPL39, RPL3P4, RPL41, RPL4P6, RPL5, RPL5P12, RPL5P7, RPL6, RPL7, RPL7A, RPL7AP26, RPL7AP4, RPL7AP47, RPL7AP80,
RPL7AP82, RPL7AP83, RPL7L1, RPL7P30, RPL7P7, RPL8, RPL9, RPL9P14, RPLP1, RPLP2, RPLP2P4, RPN2, RPP14, RPP30, RPP38, RPP38-DT, RPRD1A, RPRD1B, RPRD2, RPRM, RPS10P8, RPS11, RPS12, RPS14, RPS15A,
RPS15AP11, RPS15AP29, RPS15AP30, RPS16, RPS16P8, RPS17, RPS19, RPS19BP1, RPS2, RPS20, RPS20P28, RPS20P29, RPS21, RPS21-DT, RPS23P3, RPS24, RPS24P12, RPS27A, RPS27AP6, RPS29, RPS2P37, RPS3, RPS4X, RPS4XP12, RPS5,
RPS5P5, RPS6, RPS6KA2-IT1, RPS6KA4, RPS6KA5, RPS6KB2, RPS6KL1, RPS7, RPS7P1, RPS8, RPS9, RPSA, RPSAP31, RPSAP62, RRAGA, RRAGC, RRAGC-DT, RRAGD, RRAS, RRAS2, RRBP1, RREB1, RRM1, RRM2, RRP1,
RRP15, RRP8, RRS1-DT, RSBN1, RSF1, RSL24D1, RSPH14, RSPH3, RSPRY1, RSRC1, RSRC2, RSRP1, RSU1, RTF1, RTF2, RTKN, RTKN2, RTN2, RTN3, RTN4, RTN4RL2, RTRAF, RTTN, RUBCN, RUFY2,
RUFY3, RUNX1T1, RUSC1, RUSC1-AS1, RUSC2, RUSF1, RUSF1-DT, RUVBL2, RWDD1, RXFP1, RXRB, RXYLT1, RXYLT1-AS1, RYR2, RYR3, S100A1, S100A10, S100A11, S100A12, S100A13, S100A16, S100A2, S100A3, S100A4, S100A5,
S100A6, S100A8, S100P, S1PR1, SAA1, SAAL1, SAC3D1, SACK1A, SACK1D, SACK1E, SACK1G, SACM1L, SAE1, SALL4, SAMD11, SAMD12, SAMD4A, SAMD4B, SAMD8, SAMMSON, SAMTOR, SAP130, SAP30BP, SAP30L, SAP30L-AS1,
SARS1, SARS2, SART1, SASH1, SASS6, SAT1, SAT1-DT, SAT2, SATB1, SATB2, SAXO1, SAXO4, SAXO5, SAYSD1, SBDS, SBF1, SBF2, SBF2-AS1, SBK2, SBNO1, SBNO2, SBSN, SCAANT1, SCAF1, SCAF8,
SCAI, SCAMP1, SCAMP1-AS1, SCAMP2, SCAMP3, SCAMP4, SCAMP5, SCAND1, SCAND3, SCAP, SCAPER, SCARA3, SCARB1, SCARB2, SCARF1, SCARNA16, SCARNA9, SCAT2, SCAT8, SCD, SCFD1, SCG5, SCGB1D2, SCGB2A1, SCGB3A2,
SCIN, SCLT1, SCLY, SCMH1, SCMH1-DT, SCN1A, SCN1B, SCN8A, SCN9A, SCNN1A, SCNN1D, SCO1, SCOC, SCP2, SCRIB, SCRN2, SCRN3, SCUBE2, SCYL1, SCYL2, SCYL3, SDAD1, SDC1, SDC2, SDC4,
SDCBP, SDCBP2, SDCCAG8, SDE2, SDF2, SDF2L1, SDHA, SDHAF2, SDHAP1, SDHAP2, SDHAP4, SDHD, SDR39U1, SDR42E1P2, SDSL, SEC11C, SEC14L1, SEC14L2, SEC16A, SEC1P, SEC22B, SEC22C, SEC24A, SEC24B-AS1, SEC24D,
SEC31A, SEC61A1, SEC61A2, SEC61B, SEC61G-DT, SEC62, SEC63, SECISBP2, SEH1L, SELENBP1, SELENOF, SELENOI, SELENOP, SELENOS, SELENOT, SELENOW, SEM1, SEMA3A, SEMA3B, SEMA3C, SEMA3E, SEMA4A, SEMA4B, SEMA4C, SEMA4D,
SEMA4F, SEMA5A, SEMA5B, SEMA6A, SEMA7A, SENP1, SENP3, SENP6, SENP7, SEPHS1, SEPSECS, SEPTIN1, SEPTIN10, SEPTIN11, SEPTIN2, SEPTIN4, SEPTIN4-AS1, SEPTIN7, SEPTIN7P1, SEPTIN7P13, SEPTIN7P9, SEPTIN9, SEPTIN9-DT, SERAC1, SERF2,
SERINC2, SERINC4, SERINC5, SERP1, SERPINA1, SERPINB1, SERPINB6, SERPINB7, SERPINB8, SERPINB9, SERPINE1, SERPINF1, SERTAD2, SERTAD3, SERTAD4, SESN1, SET, SETBP1, SETBP1-DT, SETD1B, SETD2, SETD3, SETD4, SETD5, SETD6,
SETD9, SETDB1, SEZ6L2, SF1, SF3A2, SF3B2, SF3B3, SF3B4, SF3B6, SFI1, SFMBT1, SFPQ, SFR1, SFSWAP, SFT2D3, SFTA1P, SFTPA2, SFTPD, SFXN4, SFXN5, SGCA, SGF29, SGK1, SGK2, SGK3,
SGMS1, SGMS2, SGO1, SGO2, SGPL1, SGPP1, SGPP2, SH2B1, SH2B2, SH2B3, SH2D4A, SH2D5, SH2D6, SH3BGR, SH3BP1, SH3BP2, SH3BP4, SH3D19, SH3RF1, SH3RF2, SH3TC1, SH3TC2, SH3TC2-DT, SH3YL1, SHANK2,
SHARPIN, SHB, SHBG, SHC1, SHCBP1L, SHH, SHISA5, SHKBP1, SHLD2, SHMT1, SHMT2, SHOC2, SHPRH, SHROOM3, SHTN1, SI, SIAE, SIAH1, SIAH2, SIDT2, SIGIRR, SIK2, SIK3, SIKE1, SIL1,
SIM2, SIN3A, SIN3B, SINHCAF, SIPA1L1, SIRAL2, SIRLNT, SIRPG, SIRPG-AS1, SIRT1, SIRT2, SIRT5, SIRT6, SIRT7, SIVA1, SIX4, SIX5, SKA1, SKA2, SKA3, SKAP2, SKI, SKIC2, SKIC3, SKIC8,
SKIDA1, SKIL, SKP1, SLAIN2, SLBP, SLC11A2, SLC12A1, SLC12A4, SLC12A6, SLC12A8, SLC12A9, SLC14A1, SLC15A3, SLC15A4, SLC16A1, SLC16A3, SLC16A5, SLC16A6, SLC17A5, SLC17A7, SLC17A9, SLC19A1, SLC19A3, SLC1A1, SLC1A4,
SLC1A5, SLC20A1, SLC20A2, SLC22A10, SLC22A11, SLC22A15, SLC22A23, SLC22A31, SLC22A4, SLC22A5, SLC22A7, SLC23A1, SLC25A1, SLC25A10, SLC25A11, SLC25A12, SLC25A13, SLC25A15, SLC25A19, SLC25A23, SLC25A24, SLC25A25, SLC25A26, SLC25A28, SLC25A3,
SLC25A30, SLC25A32, SLC25A36, SLC25A39, SLC25A4, SLC25A40, SLC25A42, SLC25A44, SLC25A45, SLC25A5, SLC25A5-AS1, SLC25A51, SLC25A53, SLC25A6, SLC25A6P6, SLC26A1, SLC26A11, SLC26A5, SLC27A1, SLC27A2, SLC28A2-AS1, SLC29A1, SLC29A2, SLC2A1, SLC2A1-DT,
SLC2A10, SLC2A11, SLC2A14, SLC2A3, SLC2A4RG, SLC2A9-AS1, SLC30A10, SLC30A5, SLC30A6, SLC30A6-DT, SLC33A1, SLC33A2, SLC34A1, SLC35A1, SLC35A3, SLC35A5, SLC35B1, SLC35B2, SLC35B3, SLC35C1, SLC35D4, SLC35E1, SLC35E3, SLC35E4, SLC35F2,
SLC35F5, SLC35G1, SLC35H1, SLC36A4, SLC37A3, SLC38A1, SLC38A10, SLC38A12, SLC38A2, SLC38A2-AS1, SLC38A4-AS1, SLC38A6, SLC38A7, SLC38A9, SLC39A1, SLC39A10, SLC39A13, SLC39A13-AS1, SLC39A14, SLC39A2, SLC39A3, SLC39A6, SLC3A2, SLC41A1, SLC41A2,
SLC41A3, SLC41A3-AS1, SLC43A1, SLC43A2, SLC43A3, SLC44A1, SLC44A2, SLC44A3, SLC44A3-AS1, SLC44A4, SLC45A4, SLC47A2, SLC49A4, SLC4A11, SLC4A1AP, SLC4A2, SLC4A4, SLC4A7, SLC50A1, SLC51B, SLC52A2, SLC52A3, SLC5A11, SLC5A6, SLC66A1,
SLC66A2, SLC66A3, SLC67A1, SLC6A12-AS1, SLC6A4, SLC6A6, SLC6A9, SLC71A3P, SLC75A1, SLC7A11, SLC7A13, SLC7A5, SLC7A5P1, SLC7A6, SLC7A6OS, SLC7A7, SLC7A8, SLC8A1, SLC8A2, SLC8B1, SLC9A1, SLC9A3-OT1, SLC9A5, SLC9A6, SLC9A8,
SLC9B1, SLC9B2, SLCO2B1, SLCO4A1, SLCO4A1-AS1, SLCO5A1, SLCO5A1-AS1, SLEAR, SLFN12, SLIRP-OT1, SLTM, SLURP1, SLX4, SLX4IP, SLX9, SMAD1, SMAD2, SMAD3, SMAD3-AS1, SMAD4, SMAD6, SMAD7, SMAGP, SMAP1, SMAP2,
SMARCA2, SMARCA4, SMARCA5, SMARCAD1, SMARCAD1-DT, SMARCB1, SMARCC1, SMARCD2, SMARCD3, SMARCE1, SMC2, SMC3, SMC4, SMC6, SMCHD1, SMCO2, SMDT1, SMG1, SMG1P1, SMG1P3, SMG1P5, SMG6, SMG7, SMG7-AS1, SMG8,
SMG9, SMIM1, SMIM10L1, SMIM12, SMIM13, SMIM14, SMIM14-DT, SMIM15, SMIM2-AS1, SMIM31, SMIM35, SMKR1, SMOC1, SMOX, SMPD1, SMPD4, SMTN, SMURF2, SMYD2, SMYD3, SMYD5, SNAI1, SNAI3-AS1, SNAP23, SNAP25,
SNAP25-AS1, SNAP29, SNAP47, SNAPC2, SNAPC3, SNAPC5, SNAPIN, SNCAIP-AS3, SNCG, SND1, SND1-IT1, SNED1, SNF8, SNHG1, SNHG11, SNHG12, SNHG16, SNHG19, SNHG20, SNHG21, SNHG29, SNHG3, SNHG31, SNHG32, SNHG33,
SNHG4, SNHG5, SNHG7, SNHG8, SNORA14B, SNORA16A, SNORA21, SNORA24, SNORA26, SNORA28, SNORA38, SNORA48, SNORA50C, SNORA73A, SNORA78, SNORA7A, SNORD101, SNORD114-1, SNORD114-2, SNORD118, SNORD12C, SNORD13, SNORD15A, SNORD19, SNORD2,
SNORD24, SNORD25, SNORD26, SNORD43, SNORD46, SNORD48, SNORD54, SNORD55, SNORD58A, SNORD58B, SNORD60, SNRK, SNRNP200, SNRNP25, SNRNP40, SNRNP70, SNRPA, SNRPA1, SNRPB2, SNRPC, SNRPD2, SNRPD3, SNRPF, SNRPF-DT, SNRPG,
SNUPN, SNX1, SNX11, SNX13, SNX14, SNX15, SNX16, SNX19, SNX2, SNX21, SNX24, SNX25, SNX29, SNX3, SNX30, SNX30-DT, SNX31, SNX5, SNX6, SNX8, SNX9, SOBP, SOCS1, SOCS2, SOCS3,
SOCS4, SOCS5, SOCS6, SOCS7, SOD1, SOD2, SOHLH2, SON, SORBS2, SORBS3, SORD2P, SORT1, SOS1, SOS2, SOWAHC, SOX12, SOX15, SOX2, SOX2-OT, SOX5, SOX6, SOX8, SOX9, SOX9-AS1, SP1,
SP100, SP140, SP140L, SP3, SP4, SPA17, SPACA5, SPACA6, SPACA9, SPAG1, SPAG16, SPAG17, SPAG4, SPAG7, SPAG9, SPAM1, SPARC, SPART, SPART-AS1, SPAST, SPATA1, SPATA12, SPATA13, SPATA2, SPATA20,
SPATA24, SPATA2L, SPATA31G1, SPATA33, SPATA4, SPATA46, SPATA7, SPATC1L, SPATS2, SPATS2L, SPC24, SPCS1, SPCS2, SPDL1, SPDYA, SPECC1, SPECC1L, SPEF2, SPEG, SPG11, SPG21, SPHK1, SPIDR, SPIN1, SPIN4,
SPINK4, SPINK8, SPINT2, SPIRE1, SPIRE2, SPMAP2L, SPMIP10, SPMIP4, SPNS1, SPNS2, SPNS3, SPOCD1, SPOP, SPP1, SPPL2A, SPPL2B, SPPL3, SPRED1, SPRED2, SPRING1, SPRTN, SPRY1, SPRYD3, SPRYD4, SPRYD7,
SPSB3, SPSB4, SPTAN1, SPTB, SPTBN1, SPTBN4, SPTLC2, SPTLC3, SPTSSB, SPTY2D1, SQLE, SQLE-DT, SQOR, SQSTM1, SRC, SRCAP, SRCAP-AS1, SRCIN1, SRD5A1, SRD5A3, SRD5A3-AS1, SREBF1, SREBF2, SREK1, SRF,
SRFBP1, SRGAP2, SRI, SRM, SRP14, SRP14-DT, SRP54, SRP68, SRP72P2, SRPK1, SRPK2, SRPRA, SRPRB, SRPX2, SRR, SRRD, SRRM1, SRRM2, SRRM2-AS1, SRRM3, SRRM5, SRRT, SRSF1, SRSF10, SRSF11,
SRSF2, SRSF3, SRSF5, SRSF7, SRSF9, SRXN1, SS18, SS18L1, SSBP2, SSBP3, SSC5D, SSH1, SSH2, SSH3, SSNA1, SSPN, SSPN-AS1, SSR1, SSR1P2, SSR2, SSR3, SSR4P1, SSTR5, SSTR5-AS1, SSU72,
SSU72-AS1, SSX2IP, ST13, ST18, ST3GAL1, ST3GAL2, ST3GAL4, ST3GAL5, ST3GAL6, ST6GALNAC3, ST6GALNAC4, ST6GALNAC6, ST7-OT4, ST8SIA1, ST8SIA3, STAG1, STAG1-DT, STAG2, STAG3L3, STAG3L4, STAG3L5P, STAM, STAM-DT, STAM2, STAMBP,
STAP1, STAP2, STAR, STARD10, STARD13, STARD13-AS, STARD3, STARD3NL, STARD4, STARD7, STARD9, STAT1, STAT2, STAT3, STAT4-AS1, STAT5B, STAT6, STAU2-AS1, STC1, STC2, STEAP2, STEAP2-AS1, STEAP3, STIL, STIM1,
STIM1-AS1, STIM2, STIM2-AS1, STING1, STIP1, STK11, STK11IP, STK16, STK17A, STK17B, STK24, STK25, STK32C, STK35, STK38L, STK40, STMN1, STMN3, STMP1, STN1, STON1-GTF2A1L, STON2, STOX1, STPG1, STPG2,
STRA6, STRADB, STRBP, STRIP1, STRIP2, STRN, STRN3, STRN4, STS, STT3A, STT3B, STUB1, STUB1-DT, STX10, STX16, STX16-NPEPL1, STX17, STX18, STX18-AS1, STX19, STX3, STX4, STX5, STX5-DT, STX6,
STX7, STX8, STXBP1, STXBP3, STXBP5, STXBP5-AS1, STXBP5L, STYXL2, SUB1, SUCLA2, SUCLA2-AS1, SUCLG2-DT, SUCO, SUDS3, SUFU, SUGCT, SUGP2, SUGT1, SUGT1-DT, SUGT1P1, SUGT1P3, SULT1A1, SULT1A2, SULT1C4, SULT2B1,
SULT6B1, SUMF2, SUMO2, SUMO2P19, SUMO3, SUN1, SUN2, SUN3, SUPT20H, SUPT3H, SUPT5H, SUPT7L, SURF1, SURF2, SUSD1, SUSD4, SUSD5, SUSD6, SUV39H1, SUZ12, SVBP, SVIL, SVIL-AS1, SVOPL, SWAP70,
SWI5, SWSAP1, SWT1, SYBU, SYCE2, SYCP2L, SYDE2, SYF2, SYMPK, SYNC, SYNCRIP, SYNE1, SYNE2, SYNE4, SYNGR4, SYNJ1, SYNJ2, SYNPO, SYNPO2L, SYNRG, SYS1, SYS1-DBNDD2, SYT12, SYT14, SYT17,
SYT7, SYT8, SYTL1, SYTL2, SYTL3, SYTL5, SZRD1, SZT2, TAB1, TAB2, TACC1, TACC2, TACC3, TACR1-AS1, TADA2A, TAF13, TAF1B, TAF2, TAF4, TAF6, TAF6L, TAF7, TAF8, TAF9, TAFA2,
TAFA4, TAFAZZIN, TAGLN2, TAL2, TAMM41, TANGO2, TANGO6, TANK, TAOK1, TAPBPL, TAPT1, TARBP2, TARDBP, TARS1, TARS3, TAS1R1, TAS2R1, TASOR, TAT-AS1, TATDN1, TAX1BP1-AS1, TBC1D1, TBC1D10B, TBC1D13, TBC1D14,
TBC1D16, TBC1D17, TBC1D19, TBC1D20, TBC1D22A, TBC1D25, TBC1D2B, TBC1D31, TBC1D3P1-DHX40P1, TBC1D4, TBC1D5, TBC1D8, TBC1D8-AS1, TBC1D8B, TBC1D9, TBCA, TBCB, TBCCD1, TBCD, TBCEL, TBKBP1, TBL1X, TBL1XR1, TBL2, TBPL1,
TBX2, TBX3, TBX6, TBXAS1, TCAF1, TCAIM, TCEA2, TCEA3, TCEANC, TCF12, TCF25, TCF3, TCF4, TCF7, TCF7L2, TCFL5, TCHHL1, TCHP, TCIRG1, TCN2, TCP1, TCP11, TCP11L1, TCP11L2, TCTA,
TCTN3, TDH-AS1, TDP1, TDP2, TDRD5, TDRD7, TDRKH, TDRKH-AS1, TEAD2, TEAD3, TEAD4, TEC, TECPR1, TECR, TECTA, TEDC1, TEF, TEFM, TELO2, TEN1, TENM3, TENM4-AS1, TENT2, TENT4A, TENT4B,
TENT5A, TEP1, TEPSIN, TERF1, TERF2, TES, TESMIN, TET2, TEX10, TEX12, TEX14BP, TEX15, TEX2, TEX22, TEX26-AS2, TEX261, TEX264, TEX36, TEX38, TEX41, TEX9, TF, TFAP2A, TFAP2B, TFAP2C,
TFAP4, TFB1M, TFCP2, TFDP2, TFE3, TFEB, TFF1, TFG, TFPI, TFPT, TFRC, TG, TGFA, TGFB3, TGFBI, TGFBR2, TGFBR3L, TGFBRAP1, TGIF1, TGIF2, TGILR, TGM1, TGM5, TGOLN2, TGS1,
TH, TH2LCRR, THADA, THAP10, THAP11, THAP2, THAP6, THAP7, THAP7-AS1, THAP8, THAP9-AS1, THBS1, THBS2, THBS3, THBS4, THEM4, THEM6, THEMIS2, THNSL1, THOC2, THOC3, THOC5, THOC6, THOC7, THOC7-AS1,
THSD4, THTPA, THUMPD1, THUMPD2, THUMPD3-AS1, TIA1, TIAL1, TIAM2, TICAM2, TIGD1, TIGD2, TIGD4, TIGD5, TIGD6, TIGD7, TIMCC, TIMM10B, TIMM13, TIMM17A, TIMM22, TIMM29, TIMM44, TIMM50, TIMM8A, TIMM8B,
TIMM9, TIMMDC1, TIMP1, TIMP2, TINAGL1, TINF2, TIPARP, TIPIN, TIPRL, TIRAP, TJAP1, TJP1, TJP2, TK1, TK2, TKFC, TKT, TLCD1, TLCD3B, TLCD4, TLCD4-RWDD3, TLCD5, TLE1, TLE1-DT, TLE2,
TLE3, TLE4, TLE5, TLE6, TLK1, TLK2, TLN1, TLN2, TLX2, TM2D1, TM4SF1, TM4SF1-AS1, TM4SF19-AS1, TM4SF4, TM9SF1, TM9SF3, TM9SF4, TMA16, TMA7, TMA7B, TMBIM1, TMBIM6, TMC1, TMC4, TMC6,
TMC8, TMCC1, TMCC3, TMCO4, TMCO5A, TMED1, TMED10, TMED2, TMED3, TMED4, TMED7, TMED7-TICAM2, TMED9, TMEM100, TMEM102, TMEM105, TMEM106C, TMEM116, TMEM120A, TMEM120B, TMEM121, TMEM123, TMEM123-DT, TMEM125, TMEM127,
TMEM128, TMEM131, TMEM132A, TMEM134, TMEM135, TMEM138, TMEM141, TMEM143, TMEM147, TMEM147-AS1, TMEM14B, TMEM14B-DT, TMEM14C, TMEM150A, TMEM160, TMEM165, TMEM167B, TMEM167B-DT, TMEM168, TMEM169, TMEM18, TMEM18-DT, TMEM183A, TMEM184A, TMEM186,
TMEM187, TMEM192, TMEM198, TMEM198B, TMEM200B, TMEM201, TMEM208, TMEM209, TMEM210, TMEM214, TMEM216, TMEM217, TMEM219, TMEM222, TMEM223, TMEM238L, TMEM248, TMEM250, TMEM252, TMEM252-DT, TMEM253, TMEM254, TMEM256, TMEM259, TMEM260,
TMEM263, TMEM263-DT, TMEM266, TMEM267, TMEM268, TMEM30A-DT, TMEM37, TMEM39A, TMEM40, TMEM41A, TMEM41B, TMEM42, TMEM50B, TMEM52, TMEM52B, TMEM54, TMEM62, TMEM63A, TMEM63B, TMEM64, TMEM65, TMEM68, TMEM69, TMEM70, TMEM72-AS1,
TMEM79, TMEM80, TMEM86A, TMEM87A, TMEM87B, TMEM8B, TMEM9, TMEM94, TMEM97, TMEM9B, TMIGD1, TMIGD3, TMLHE, TMOD1, TMOD3, TMPOP2, TMPRSS11E, TMPRSS11F, TMPRSS12, TMPRSS13, TMPRSS3, TMPRSS4, TMPRSS6, TMSB4X, TMT1A,
TMTC1, TMTC2, TMTC3, TMUB2, TMX1, TMX4, TNC, TNFAIP1, TNFAIP2, TNFAIP3, TNFAIP8, TNFRSF10B, TNFRSF10B-AS1, TNFRSF18, TNFRSF1A, TNFRSF9, TNIK, TNIP1, TNIP2, TNIP3, TNK2, TNKS, TNKS2, TNKS2-DT, TNNC2,
TNPO1, TNPO3, TNRC18, TNRC6B, TNRC6C, TNS2, TNS2-AS1, TNS4, TOB1, TOB1-AS1, TOB2, TOGARAM1, TOGARAM2, TOLLIP, TOLLIP-DT, TOM1L1, TOMM20, TOMM20L, TOMM40, TOMM5, TOP1, TOP3A, TOP3B, TOP6BL, TOPBP1,
TOPORS, TOR1AIP1, TOR1B, TOR3A, TOX4, TP53BP1, TP53BP2, TP53I3, TP53INP2, TP53RK, TPBG, TPCN1, TPCN2, TPD52, TPD52L1, TPD52L2, TPI1, TPI1P2, TPK1, TPM1, TPM2, TPM3, TPM4, TPMT, TPP2,
TPPP3, TPR, TPRA1, TPRG1, TPRN, TPST2, TPT1, TPX2, TRA2A, TRA2B, TRABD2B, TRAF2, TRAF3IP2-AS1, TRAF4, TRAF7, TRAJ56, TRAJ57, TRAJ7, TRAK1, TRAK2, TRAM1, TRAM2, TRAM2-AS1, TRAPPC11, TRAPPC12,
TRAPPC14, TRAPPC2, TRAPPC2B, TRAPPC3, TRAPPC5, TRAPPC6A, TRAPPC6B, TRAPPC8, TRAPPC9, TRAV12-2, TRAV30, TRBV12-2, TRBV30, TRD-AS1, TRDMT1, TRGJP, TRGV11, TRGV9, TRIAP1, TRIB1, TRIB3, TRIDDENT, TRIM24, TRIM25, TRIM26,
TRIM27, TRIM28, TRIM29, TRIM3, TRIM31, TRIM33, TRIM34, TRIM36, TRIM37, TRIM41, TRIM45, TRIM47, TRIM5, TRIM54, TRIM56, TRIM6, TRIM6-TRIM34, TRIM62, TRIM65, TRIM67, TRIM69, TRIM8, TRIM9, TRIO, TRIOBP,
TRIP10, TRIP11, TRIP12, TRIP4, TRIP6, TRIQK, TRIR, TRIT1, TRMO, TRMT10A, TRMT10C, TRMT11, TRMT112, TRMT13, TRMT1L, TRMT2A, TRMT44, TRMT61A, TRMT61B, TRMU, TRNAU1AP, TRNT1, TRPC1, TRPC4, TRPC4AP,
TRPM1, TRPM4, TRPM7, TRPM8, TRPS1, TRPT1, TRPV2, TRPV3, TRUB1, TRUB2, TSACC, TSC1, TSC2, TSC22D1, TSC22D2, TSC22D3, TSC22D4, TSEN15, TSEN2, TSEN34, TSEN54, TSFM, TSG101, TSGA10, TSHR,
TSKU, TSKU-AS1, TSLIG1, TSLIG2, TSLIG3B, TSN, TSNARE1, TSNAX, TSNAX-DISC1, TSNAX-DT, TSNAXIP1, TSPAN1, TSPAN10, TSPAN12, TSPAN13, TSPAN14, TSPAN31, TSPAN4, TSPAN8, TSPAN9, TSPYL2, TSSC4, TSSK3, TSTD1, TSTD2,
TTBK2, TTC12, TTC12-DT, TTC21A, TTC21B, TTC23, TTC27, TTC28-AS1, TTC3, TTC32, TTC33, TTC38, TTC39A, TTC39A-AS1, TTC39B, TTC6, TTC7A, TTC7B, TTC7B-AS1, TTC8, TTC9C, TTI1, TTI2, TTK, TTLL11,
TTLL11-IT1, TTLL3, TTLL4, TTLL5, TTLL7, TTPA, TTR, TTYH1, TUBA1A, TUBA1B, TUBA1C, TUBA4A, TUBAP10, TUBAP11, TUBB2A, TUBB2B, TUBB3, TUBB4B, TUBB8P1, TUBB8P6, TUBB8P7, TUBD1, TUBG1, TUBG2, TUBGCP2,
TUBGCP3, TUBGCP4, TUBGCP5, TUBGCP6, TUFM, TUFT1, TULP3, TUSC1, TUT1, TUT4, TUT7, TVP23B, TVP23C, TVP23C-CDRT4, TWF1, TWNK, TWSG1, TWSG1-DT, TXK, TXLNA, TXNDC11, TXNDC12, TXNDC17, TXNDC9, TXNIP,
TXNL1, TXNL4A, TXNL4B, TXNRD1, TXNRD1-AS1, TXNRD2, TYMP, TYRP1, TYSND1, TYW1, TYW5, TZMP1, U2AF1L4, U2AF2, U47924.2, UACA, UBA2, UBA5, UBA52, UBAC1, UBAC2, UBAC2-AS1, UBALD2, UBAP1, UBAP2L,
UBASH3B, UBB, UBC, UBE2A, UBE2B, UBE2D2, UBE2D3, UBE2D4, UBE2E2, UBE2E2-DT, UBE2E3, UBE2F, UBE2F-SCLY, UBE2G1, UBE2I, UBE2J1, UBE2L6, UBE2M, UBE2N, UBE2Q1, UBE2Q2, UBE2Q2P1, UBE2R2, UBE2S, UBE2V1,
UBE2V2, UBE2W, UBE3A, UBE3C, UBE4A, UBE4B, UBFD1, UBIAD1, UBL4A, UBL5, UBN1, UBN2, UBP1, UBQLN1, UBQLN1-AS1, UBR3, UBR4, UBR5, UBTD1, UBTD2, UBTF, UBXN11, UBXN2A, UBXN2B, UBXN4,
UBXN7, UCA1, UCHL5, UCK2, UCKL1, UCN2, UEVLD, UFL1, UFM1, UFSP1, UGDH, UGDH-AS1, UGGT1, UGGT2, UGP2, UGT1A6, UGT2B10, UGT2B11, UGT2B15, UGT2B17, UGT2B26P, UGT2B28, UGT2B7, UHMK1, UIMC1,
ULBP1, ULBP3, ULK2, ULK3, UMODL1, UNC119, UNC13B, UNC13D, UNC45A, UNC50, UNC5B, UNC5CL, UNC80, UNK, UNKL, UNKL-AS1, UPF1, UPF2, UPF3A, UPF3B, UPK1A, UPK1B, UPK2, UPK3B, UPP1,
UPP2, UQCC2, UQCC4, UQCC5, UQCC6, UQCRFS1-DT, UQCRHL, UQCRQ, URGCP, URGCP-MRPS24, UROS, USB1, USE1, USF2, USF3, USH2A, USP10, USP12, USP14, USP15, USP17L24, USP18, USP19, USP2, USP21,
USP22, USP24, USP25, USP28, USP3, USP3-AS1, USP30, USP31, USP32, USP32P1, USP33, USP34, USP34-DT, USP35, USP36, USP38, USP39, USP40, USP42, USP43, USP45, USP46, USP48, USP49, USP5,
USP53, USP54, USP7, USP8, USP9X, USPL1, UTP15, UTP18, UTP3, UTP4, UTRN, UTS2B, UVSSA, UXS1, UXT, VAC14, VAMP5, VAMP8, VANGL1, VANGL2, VAPA, VAPB, VARS1, VARS2, VASP,
Vault-3, VAV2, VAV3, VAX2, VCAM1, VCF1, VCF2, VCL, VCP, VCPKMT, VDAC3, VDR, VEGFA, VEGFC, VEPH1, VEZF1, VEZT, VGLL1, VILL, VIM, VIM-AS1, VIPAS39, VIPR1, VIRMA, VIRMA-DT,
VIT, VKORC1, VKORC1L1, VLDLR-AS1, VMA12, VMA21, VMAC, VMP1, VNN1, VNN2, VNN3P, VOPP1, VPS13A, VPS13A-AS1, VPS13B, VPS13B-DT, VPS13C, VPS16, VPS25, VPS26C, VPS28, VPS29, VPS33A, VPS35, VPS35L,
VPS36, VPS37B, VPS37C, VPS37D, VPS39, VPS41, VPS45, VPS50, VPS51, VPS54, VPS72, VPS8, VPS9D1, VRK1, VRK2, VRK3, VSIG10, VSIG10L, VSTM5, VTA1, VTCN1, VTI1A, VTI1B, VTRNA1-2, VTRNA1-3,
VTRNA2-1, VWA2, VWA5A, VWA5B2, VWA7, VWA8, VWA8-AS1, VWCE, VXN, WAC, WAPL-DT, WARS1, WASF1, WASF3, WASHC2A, WASHC2C, WASHC2FP, WASHC4, WASHC5, WASL, WASL-DT, WBP1, WDFY2, WDHD1, WDPCP,
WDR1, WDR11, WDR11-DT, WDR12, WDR13, WDR24, WDR25, WDR26, WDR27, WDR33, WDR37, WDR4, WDR41, WDR43, WDR45, WDR45B, WDR46, WDR48, WDR54, WDR59, WDR5B, WDR5B-DT, WDR6, WDR62, WDR7,
WDR73, WDR74, WDR81, WDR82, WDR83, WDR83OS, WDR89, WDR90, WDR91, WDR93, WDSUB1, WDTC1, WEE1, WFDC13, WFDC3, WFIKKN1, WFS1, WHAMM, WHR1, WHRN, WIPF2, WIPI1, WIPI2, WNK1, WNK4,
WNT1, WNT10B, WNT5A, WRAP73, WRN, WRNIP1, WSB1, WSB2, WT1, WTAP, WWC1, WWC2, WWC2-AS2, WWC3, WWOX, WWP1, WWP2, WWTR1, XBP1, XDH, XG, XIRP1, XIRP2, XKR9, XPC,
XPNPEP1, XPNPEP3, XPO1, XPO6, XPO7, XPOT, XPOTP1, XRCC1, XRCC2, XRCC3, XRCC4, XRCC5, XRCC6, XRN1, XRN2, XRRA1, XXYLT1, XYLB, YAF2, YAP1, YARS1, YARS2, YBEY, YBX1, YBX2,
YBX3, YEATS4, YIF1A, YIF1B, YIPF2, YIPF3, YIPF4, YIPF5, YIPF6, YIPF7, YJU2, YJU2B, YLPM1, YPEL1, YPEL2, YPEL3, YPEL3-DT, YPEL5, YRDC, YTHDC2, YTHDF1, YTHDF2, YTHDF3, YWHAE, YWHAH,
YWHAQ, YWHAZ, YY1, Y_RNA, Z82244.2, Z93241.1, Z93930.2, Z93930.3, Z95114.4, Z97192.1, Z97198.1, Z97653.1, Z98752.4, Z99943.1, ZAR1L, ZBED11, ZBED3, ZBED3-AS1, ZBED4, ZBP1, ZBTB1, ZBTB11, ZBTB14, ZBTB17, ZBTB20,
ZBTB21, ZBTB25, ZBTB26, ZBTB3, ZBTB34, ZBTB35, ZBTB37, ZBTB38, ZBTB4, ZBTB40, ZBTB41, ZBTB44, ZBTB44-DT, ZBTB6, ZBTB7A, ZBTB7B, ZBTB8A, ZBTB9, ZC2HC1C, ZC3H10, ZC3H12A, ZC3H12B, ZC3H14, ZC3H15, ZC3H3,
ZC3H4, ZC3H6, ZC3H7A, ZCCHC12, ZCCHC14, ZCCHC17, ZCCHC2, ZCCHC4, ZCCHC7, ZCCHC8, ZCCHC9, ZCRB1, ZCWPW1, ZDHHC1, ZDHHC16, ZDHHC17, ZDHHC18, ZDHHC21, ZDHHC23, ZDHHC4, ZDHHC5, ZDHHC6, ZDHHC7, ZDHHC8, ZDHHC9,
ZEB2, ZEB2-AS1, ZER1, ZFAND1, ZFAND2A, ZFAND2A-DT, ZFAND2B, ZFAND3, ZFAND3-DT, ZFAND5, ZFAND6, ZFAS1, ZFAT, ZFC3H1, ZFHX2, ZFHX3, ZFHX4, ZFP1, ZFP14, ZFP2, ZFP30, ZFP36, ZFP36L1, ZFP36L2, ZFP62,
ZFP64, ZFP69, ZFP69B, ZFP82, ZFP91, ZFPL1, ZFPM2, ZFR, ZFTRAF1, ZFYVE19, ZFYVE21, ZFYVE9, ZG16B, ZGRF1, ZHX1, ZHX1-C8orf76, ZHX2, ZHX3, ZIC2, ZIC4, ZKSCAN1, ZKSCAN2, ZKSCAN2-DT, ZKSCAN7, ZKSCAN7P1,
ZMAT1, ZMIZ2, ZMPSTE24, ZMYM3, ZMYM6, ZMYND10, ZMYND11, ZMYND19, ZMYND8, ZNF10, ZNF100, ZNF106, ZNF112, ZNF12, ZNF138, ZNF14, ZNF140, ZNF141, ZNF143, ZNF143-AS1, ZNF146, ZNF148, ZNF155, ZNF16, ZNF165,
ZNF169, ZNF174, ZNF181, ZNF182, ZNF184, ZNF19, ZNF2, ZNF20, ZNF200, ZNF202, ZNF211, ZNF212, ZNF213, ZNF213-AS1, ZNF217, ZNF219, ZNF22-AS1, ZNF221, ZNF222, ZNF223, ZNF227, ZNF23, ZNF230, ZNF230-DT, ZNF233,
ZNF234, ZNF236, ZNF24, ZNF248, ZNF25-DT, ZNF251, ZNF263, ZNF266, ZNF267, ZNF268, ZNF271P, ZNF274, ZNF276, ZNF277, ZNF28, ZNF280B, ZNF280C, ZNF280D, ZNF282, ZNF286A, ZNF292, ZNF3, ZNF30, ZNF300, ZNF302,
ZNF316, ZNF318, ZNF319, ZNF321P, ZNF322, ZNF326, ZNF331, ZNF333, ZNF335, ZNF337-AS1, ZNF33B, ZNF341, ZNF341-AS1, ZNF343, ZNF345, ZNF350, ZNF362, ZNF366, ZNF384, ZNF385B, ZNF395, ZNF398, ZNF407-AS1, ZNF41, ZNF410,
ZNF414, ZNF419, ZNF426, ZNF426-DT, ZNF431, ZNF433, ZNF433-AS1, ZNF436, ZNF436-AS1, ZNF438, ZNF44, ZNF440, ZNF441, ZNF444, ZNF445, ZNF446, ZNF449, ZNF451, ZNF460, ZNF461, ZNF468, ZNF471, ZNF473, ZNF48, ZNF487,
ZNF488, ZNF496, ZNF497, ZNF502, ZNF503, ZNF503-AS2, ZNF506, ZNF507, ZNF510, ZNF511, ZNF511-PRAP1, ZNF512B, ZNF514, ZNF516, ZNF516-AS1, ZNF517, ZNF518A, ZNF524, ZNF526, ZNF527, ZNF530, ZNF532, ZNF540, ZNF543, ZNF544,
ZNF546, ZNF547, ZNF549, ZNF551, ZNF552, ZNF555, ZNF557, ZNF558, ZNF564, ZNF565, ZNF57, ZNF573, ZNF574, ZNF575, ZNF576, ZNF579, ZNF580, ZNF581, ZNF583, ZNF584, ZNF587B, ZNF592, ZNF596, ZNF600, ZNF606,
ZNF606-AS1, ZNF607, ZNF608, ZNF609, ZNF613, ZNF614, ZNF616, ZNF620, ZNF621, ZNF623, ZNF624, ZNF628, ZNF638, ZNF639, ZNF641, ZNF644, ZNF646, ZNF652, ZNF652-AS1, ZNF653, ZNF662, ZNF664, ZNF668, ZNF672, ZNF674,
ZNF674-AS1, ZNF678, ZNF687, ZNF687-AS1, ZNF688, ZNF689, ZNF692, ZNF692-DT, ZNF695, ZNF696, ZNF70, ZNF700, ZNF706, ZNF709, ZNF710, ZNF713, ZNF721, ZNF740, ZNF746, ZNF747, ZNF747-DT, ZNF749, ZNF750, ZNF75A, ZNF76,
ZNF764, ZNF767P, ZNF768, ZNF77, ZNF770, ZNF771, ZNF773, ZNF775, ZNF778, ZNF778-DT, ZNF780A, ZNF780B, ZNF782, ZNF784, ZNF787, ZNF790, ZNF792, ZNF793, ZNF793-AS1, ZNF799, ZNF8, ZNF8-DT, ZNF8-ERVK3-1, ZNF800, ZNF805,
ZNF808, ZNF818P, ZNF821, ZNF823, ZNF827, ZNF833P, ZNF836, ZNF837, ZNF839, ZNF84, ZNF84-DT, ZNF850, ZNF850-DT, ZNF852, ZNF860, ZNF875, ZNF878, ZNF879, ZNF880, ZNF891, ZNF91, ZNF92, ZNFX1, ZNG1A, ZNG1E,
ZNHIT1, ZNHIT2, ZNHIT3, ZNHIT6, ZNRD2, ZNRF1, ZNRF2, ZNRF3, ZNRF3-AS1, ZP1, ZPLD1, ZPR1, ZRANB2-DT, ZRANB3, ZSCAN16-AS1, ZSCAN2, ZSCAN20, ZSCAN25, ZSCAN26, ZSCAN29, ZSCAN30, ZSCAN31, ZSCAN32, ZSCAN5A, ZSCAN5A-AS1,
ZSCAN5C, ZSWIM1, ZSWIM2, ZSWIM4, ZSWIM8, ZSWIM9, ZW10, ZXDB, ZXDC, ZYG11A, ZYG11B, ZYX
